preterm premature rupture of the membranes
Homo sapiens, Rat Genome Database disease ontology annotations

A female reproductive system disease characterized by rupture of chorioamniotic membranes before 37 weeks of gestation.

Identifier: DOID:0111144
Synonyms: PPROM; preterm premature rupture of fetal membranes; preterm PROM (pregnancy)
Parent terms: is a female reproductive system disease; is a Fetal Membranes, Premature Rupture
Evidence codes: IAGP association of genotype and phenotype; IEP expression pattern

Genes annotated directly (4):
- F3 (coagulation factor III, tissue factor): IEP PMID:19012190
- MMP8 (matrix metallopeptidase 8): IAGP from ClinVar
- SERPINH1 (serpin family H member 1): IAGP from ClinVar; IAGP from ClinVar PMID:25741868; IAGP from ClinVar PMID:28492532 | susceptibility, IAGP from OMIM
- TFPI (tissue factor pathway inhibitor): IEP PMID:19012190
